Organism: Homo sapiens
Source: Rat Genome Database disease ontology annotations
Evidence codes: EXP inferred from experiment; IAGP association of genotype and phenotype

Genes annotated directly (1):
- EYA4 (EYA transcriptional coactivator and phosphatase 4): EXP from CTD; IAGP from ClinVar; IAGP from OMIM; 7 more

Disease: dilated cardiomyopathy 1J
A dilated cardiomyopathy that has material basis in mutation in the EYA4 gene on chromosome 6q23.2.
Identifier: DOID:0110440
Synonyms: CMD1J; dilated cardiomyopathy with sensorineural hearing loss, autosomal dominant; neurosensory deafness with dilated cardiomyopathy; neurosensory hearing loss with dilated cardiomyopathy; sensorineural deafness with dilated cardiomyopathy; sensorineural hearing loss with dilated cardiomyopathy
Parent terms: is a monogenic disease; is a sensorineural hearing loss; is a dilated cardiomyopathy
